microRNA set: negative regulation of catabolic process (GO:0009895)
Species: Mus musculus
Database: miEAA, GO Annotations indirect mature

microRNAs (6):
- mmu-miR-362-3p
- mmu-miR-342-3p
- mmu-miR-9-5p
- mmu-miR-377-3p
- mmu-miR-329-3p
- mmu-miR-181a-5p
